# ZFAT (zinc finger and AT-hook domain containing)

Organism: Homo sapiens
Source: ChEA3 tissue library, heart
Content: genes co-expressed with the factor in samples of this tissue

Co-expressed genes (300):
TIRAP, RIOX1, BMS1P4, UBXN8, ZNF550, RP11-507M3.1, LINC00674, PARGP1, PDXDC2P, RCL1, PTCHD3P1, RRN3P2, RP11-27I1.4, VPS11, SLC24A4, YTHDF3, MRPS31P4, RP11-848P1.9, CASP8AP2, CCDC200, AF011889.5, RP11-295P9.13, RPL23AP53, IQCH, GHRL,
BMS1P2, SUGT1P3, FAM91A1, STRIP1, BEND3P3, NFATC3, HSD3BP5, FUT4, FAM182B, RSU1P3, SMURF2P1, RP11-206L10.8, BRI3BP, BMS1P7, OR2C3, MKRN3, ALG1L2, SYNJ2BP-COX16, RP11-113D6.10, RPL23AP87, ZC3H10, ZNF512, ZBTB32, AC004381.8, ZBTB45P1,
NT5C1B, C10orf143, KRT18P60, AC002429.5, ACMSD, RP11-697N18.3, RP13-33H18.1, INSL6, SUGT1P1, SCAMP1, TSTD3P, CTD-2666L21.1, TMED6, CEP164P1, GPR79P, PIGBOS1, RP11-50E11.2, RPSAP41, GOLGA8M, TAS2R12P, SIGLEC11, ADAM20P1, AC093642.5, IQANK1, CCDC192,
H2BP1, TPTE2P2, MBL1P, OR2A1, HAPSTR1, SLC30A5, FBXW10B, CDR1, RP11-495P10.10, MIPEPP3, PA2G4P4, RP4-614O4.11, ULK4P2, RPS4XP16, PFN1P6, CTD-2547E10.6, BEND3P1, TAT, GJA9, AC130709.1, AC092835.2, RPL23AP34, C4BPA, RP11-177B4.1, BMS1P22,
C20orf204, RP11-407P15.1, NOL12, BP-2171C21.2, KDM8, RP11-403I13.4, CC2D2B, RP11-55J15.2, RP3-461F17.3, RBBP4P2, STPG4, AC007389.1, RPS21P4, PKD1L3, FTCDNL1, MISFA, GLUD1P3, DFFBP1, HSD17B13, ENPP7P4, PRSS51, VDAC1P8, RP11-506K19.1, SEPTIN14P19, RP11-611O2.3,
HCG27, RP1-283E3.4, ZNF839P1, SPINK7, AC108938.5, RP11-382B18.5, PPIEL, RP11-343C2.9, RP1-274L7.4, GS1-114I9.3, KIZ, AC010547.9, RP11-274B21.13, LRTM3, LA16C-306E5.2, RP11-100G15.12, H3P4, DNAAF19, AKR1C8, ZNF718, CCDC196, RP11-123K3.4, KRT6A, PGBD4P3, PLGLB2,
INHCAP, ACKR5, OR5BK1P, ANKRD20A5P, RP3-465N24.5, OR7E126P, AC009120.3, PPP1R42, RP11-17M15.2, MS4A15, RP11-497H16.7, DNAAF4, TTC36, GLUD1P2, MUC5B, AP002884.2, HCG22, RP11-885B4.2, RAET1G, NUPR2, KRT13, RP11-553K23.2, AC006116.20, DEFB109D, ATE1OSP,
FAM91A3P, XX-FW81066F1.2, AC010642.2, PPP1R2, RP11-69H7.2, AC213203.1, RP11-73B2.6, UGT1A6, BMS1P3, ADAM21, CT62, LGALS17A, RP11-795F19.5, SCN1A, RP11-84A14.6, AC016582.2, AMZ1, CYP4F11, AC090958.5, XXBAC-BPG181B23.6, FAM187A, RP11-353N4.5, EXO5, ATP6V0D2, FXYD2,
HSFY2, POLDIP2, MEI4, PFN1P3, REP15, WEE2, GNRHR, PDXDC1, DEFB109B, AC005779.2, GUCY2C, SAA2-SAA4, ALX3, ATP2C2, OR8T1P, RP11-145E5.5, SPTLC1P1, RP11-574E24.3, DMBT1, GS1-259H13.13, RP11-834C11.7, FAM25A, BPI, ZNF705A, BMS1P21,
PPP1R2P1, SLC25A51, HMGB1P35, KCNJ13, AC025335.1, CTC-295J13.3, DPYS, EEF1DP2, ERLEC1P1, SNX18P26, NYAP2, AC018804.6, KRTAP5-11, SMIM2, SAA4, RASA4DP, HNRNPA1P7, RP11-475I24.9, SPDYE18, ERICH6, RP11-204M4.2, RP11-343C2.7, CTD-2285G11.1, UGT2B7, RPS9P1,
ESRRAP2, TEX21P, RP11-23J9.6, F11, PDE4DIPP4, ACSM4, FAM238A, ACOT6, ENO4, CTD-2313N18.7, TPTE2P6, CCDC179, RP1, MT1DP, CSNK2A3, OR52H2P, RP11-141C7.2, RP11-551L14.8, RP11-453E17.3, ANKRD18DP, SRD5A2, RP11-262H14.11, RNASE3, PDZK1P1, KRT4,
ALDH3B2, AC144568.4, PSCA, AC000095.12, UHRF2P1, ULK4P1, ST3GAL1P1, RP11-369J21.13, RP11-184J23.2, PFN1P4, RP11-368J21.3, ATP13A5, AC027682.1, RP11-403I13.9, TP53TG3D, SIGLEC22P, RP11-1221G12.2, SCEL, ULK4P3, LY6D, MUC22, H3-7, RP3-511B24.5, NKAPP1, FLVCR2
